# r9 part of nucleus of Roller

Organism: Mus musculus (genes given as human orthologs)
Source: Harmonizome dataset Allen Brain Atlas Adult Mouse Brain Tissue Gene Expression Profiles
Set type: tissue
Association: gene-tissue associations by differential expression of gene across tissues
Measurement: gene expression by in situ hybridization

High expression (1039):
TRAPPC1, SLC38A9, LCMT2, PSMB7, EDIL3, LIPI, CRIPT, TIMM23, CHMP1A, VPS37B, STRAP, UTP3, SGCB, UGCG, PSMA7, RTKN, TRAPPC8, PNRC1, CCDC81, YEATS2, ANO2, POLR2B, TUBB1, HSPA9, CYBC1,
SACK1E, TNK2, ZFC3H1, GALNT12, C17orf75, RAB39B, SLC22A3, SACM1L, TMEM202, NDUFC1, MEIS3, FCER1A, HOXD4, CNOT6, TSPAN17, BECN1, BRDT, GGA3, EGLN3, ZC2HC1C, METAP1, CYTIP, MSL1, TRAK1, CDC42EP5,
MTMR3, G3BP2, SEM1, ACADL, SUPT3H, UFD1, DDX1, DCN, ABCC5, S100A10, PROS1, DNTTIP2, CALCB, MRPL46, ANO10, AQP9, LDLR, HSPD1, TRMT112, PTGES3, ATP6V0A1, CARD19, NDUFA9, LYPLA1, GOT1,
CLDND1, RAB11FIP5, CRAT, PIP4P2, ADAMTS16, NOX1, NSMCE1, COG6, KIF5A, CYP2C9, FGF13, ACLY, DOK1, MCF2, SLC25A25, MAP1S, SACK1H, METTL26, PPP1R3A, C1orf53, NPC1L1, FGGY, CLYBL, SYNC, INTS6L,
TSPYL5, SDHD, GABRA6, DCTD, PIK3CB, KANSL2, POLDIP2, IDH1, NCOA7, ATP5MF, FAM76B, CSNK1D, P2RX5, EEF1A1, H1-8, DDX10, DNAH11, DPY19L4, RIMS4, STC1, FGFR2, SLC34A1, TTLL9, NRG2, CCT6A,
PFN4, ENDOG, L3HYPDH, WDR45, OXA1L, PRDM4, ADRA1A, C9orf72, BMPER, MED8, JKAMP, ADRA1D, TIMM22, HTR2A, TIGAR, DPYSL4, WDR7, TM2D2, POU4F1, TCHP, PPP1R3F, NDUFAF5, SPRYD3, DNAJA1, TMEM14A,
GABRG1, NFRKB, ESD, PGS1, MTF2, MAP4K2, TRAPPC11, ADAM19, SCRN3, WDFY3, THOC5, VSX2, DDOST, SLC45A3, TMEM163, DMAC2, BDP1, GPC1, SERPINB2, NHS, CNMD, SH3BP5L, TLE5, AQR, RAPGEF6,
ADAMTS6, WT1, TLN1, ACYP2, CSNK1G2, TSGA10, MMP27, IRAK3, MPHOSPH8, IKZF2, GCNT3, UROD, ZNF397, PGAP6, POLR3B, TAF11, GBF1, LYRM9, SYNJ2BP, NLRP3, GRIN3B, TPI1, TMEM150C, KCNG1, RACK1,
PCDHB16, MORN4, RBM12B, ABCD4, COA3, SNX32, ME1, PRPS1L1, FAM135B, TSHZ2, OCIAD1, MTAP, FH, SLU7, ZMAT3, TMX2, HPS3, ANGPTL1, SCN8A, CCDC61, MSH6, SFN, DNAJB7, PSEN1, KCNJ14,
SELL, USO1, RTTN, ALG1, SF3A3, SLC44A2, ACSL1, BAHCC1, ATP8A2, PIM2, FCF1, GAS2L1, SAMD3, GYG1, POLR2A, SEPTIN7, ITGA11, NDUFB5, FOXI1, MAP2K3, SLA, IFT172, SLC35B2, MUS81, OR5I1,
FBXW8, BAZ2B, CDADC1, LRP11, PSMD2, PLK1, PALM3, SKP2, ITGB1, CALHM4, IGSF3, TTBK2, PLXNA3, CRH, GMPPB, BNIP3L, ZNF408, CAPN1, RBM3, PSMB11, PTDSS1, UNC93A, ZW10, B4GALT5, SNX22,
ODR4, HARS2, HCN1, SLC5A1, FRMD5, PAFAH1B3, CERT1, GPATCH2L, RUSC2, LRP2BP, PSMD5, RTL5, CDKN2B, CFAP69, MROH1, TTC34, GPI, HSPB6, TCF19, HSPB1, PLAA, FECH, LOC100129361, MORF4L2, MEX3A,
TRAF5, MAN1B1, NPDC1, MOB3B, NUDCD3, GPATCH8, LMO4, ANKMY1, PDCD2, SELENOV, TOP2A, HDDC2, ELOVL1, CLDN12, KRTCAP2, GRIPAP1, NCOA4, LRRC10B, TMCO1, UBASH3A, PGF, MRPL54, INSRR, ANXA5, RIMOC1,
MYH10, UHMK1, RPH3A, MAP3K20, MDK, TEDC2, CCDC32, RERG, UCHL1, INSIG1, LHX5, BMPR2, PDE7A, TMEM140, RHOV, NDUFS8, SORD, ANXA4, RMND5A, ENTREP1, EFHD1, TXNRD1, LAMTOR1, GDF15, DHRS13,
LHX4, RDX, TMEM126A, ASB1, CIP2A, PGK1, STX7, KRT32, ASCC1, PHB2, DENND5A, AGTR2, COG7, PTPN18, UBXN1, DPP9, GNMT, TFE3, SETBP1, CLTC, CSK, HAGHL, SELENOT, RUVBL2, MAP9,
CRADD, UBQLNL, NDUFB6, CREB3L1, PACRG, PLD4, ATP5MC3, NIPSNAP2, NLRP2, TLR2, SERPINA3, MCOLN1, TMPRSS11F, PLEKHB2, DHX29, CARMIL2, TMEM87B, SYCE1, ZNF474, ALG5, ATMIN, FRS3, LY6D, MARS1, PSMB1,
CXCL10, CLCN5, CIAO1, NRCAM, WNT4, RAB2A, BEX3, SNAP91, ZFP2, HSPA5, PRDM10, SMIM3, TTLL6, BRAP, UROS, OSTN, CISD3, XK, NUDCD1, NDUFA3, ZC2HC1A, TAS2R4, CDC50A, GEM, RCC2,
PSMD1, APOM, ATG4B, TSLIG1, DRG2, MSTO1, CFAP20, KLHL15, TMC6, IQCH, MPDZ, MECR, SRPRB, OSGIN1, PNPLA7, LRRC8C, LAYN, STARD4, REEP5, NEFL, PPP1R21, ATP6V1A, FRRS1, OLFM2, APBB2,
SPAG11B, SPMIP3, RUNX1, DMXL1, GNG11, FXR1, MCRIP2, ZNF362, MED21, ZBTB48, VRTN, ARL5A, RERE, PLAAT3, EIF4G2, NUDT12, MCAM, BRMS1L, HSD17B7, AKR7A2, ULK1, PLIN1, TINF2, CHIC2, CIB2,
ONECUT2, EMC8, ACOT8, KIF1A, EXOG, LMX1A, MEOX1, KCNA1, CDH17, NXPE3, SEC24A, CFAP418, GLB1L2, CHODL, TTC39B, DGKQ, CRTAC1, GINS3, ERICH3, STK32A, CENPL, COG5, LDHD, SMAD1, FAM209B,
CDR2L, TNPO2, CCKAR, ETFDH, FNDC10, MRPL19, GJA8, FAM149A, CGNL1, ANTKMT, KCNH6, RRM2B, OR2T8, AKAP11, DPPA4, NDNF, FAM217B, FDFT1, CD5L, OMG, MARCHF8, SUSD2, APOBEC2, UBE2G2, PDLIM2,
RELB, FGB, CNR2, SFMBT2, DEXI, LEMD3, ELAC2, NDUFAF2, CNTN6, PDCD6, WNT8B, MYOM3, AMER1, MAGEE1, DNAI3, MRPL35, SLC31A2, NAA80, AURKAIP1, BTBD1, ABHD12, DDRGK1, TIMM8A, MAPRE1, UBE3C,
HCRTR2, CUL9, GPATCH11, HNF4A, AURKB, SNAP23, ADRA2A, SLC35H1, PSMB6, NFE2L2, DYNC1LI2, FDPS, FGF20, STMND1, KEAP1, USF2, MYOM2, UIMC1, ACTA2, GORASP2, AHNAK2, WDR81, UBR1, TTC23, DIP2C,
SPZ1, CDC25A, DNAJC25, RBMX2, TNFSF13B, EXOC5, ACBD6, TSC22D3, TAF1D, LAMP1, MED19, GPR150, CTTN, GPR37, PRPH, PPIL1, ZNF503, LBX1, ANXA2, LAPTM4A, CXCL3, PGM1, CYB5R1, GTPBP3, GJD2,
ATP6V1H, TTC21B, SSPOP, PDK4, NYAP1, SPRR1A, PLD2, PIP5KL1, PAQR4, LMO2, RAB3IP, GPR26, EXOSC3, NKAIN3, UGGT1, THEM4, UNC80, ARHGEF17, LGALS1, HOXB4, PSMG2, CST11, CPTP, MRPS25, GP2,
CEP57, PSENEN, BACH2, FITM2, SLC68A1, MEIOC, PRSS38, RBM44, NOL3, CCDC177, TMUB1, LRRC52, SUCLA2, FARSB, SEMA3C, PLLP, DCPS, TM9SF4, WDHD1, BCL2, ELF4, NFKBIE, NECAB2, CATSPER2, FSTL3,
BRSK1, RETREG2, COX7B, COX5A, GFPT2, BEST2, COL5A3, NT5M, LRMDA, ADAMTSL2, NTF4, ACTR1A, PALLD, ECSIT, ACSM5, SLC2A4, EIF4ENIF1, PLK3, RABEP2, PCBP3, SPATC1L, CCNH, LMF1, RIPK1, EIF3F,
AGBL1, DTD1, TIMD4, KCNE2, PRXL2B, MDC1, IL17RC, CTNNBIP1, ABCA3, EPC1, APLNR, MRPL32, CYP51A1, DOCK11, PLEKHN1, HSPH1, LRP12, BPNT2, IQCF1, TXNDC8, FBXL17, PHKB, XCL1, CABP7, TADA3,
TMF1, TUBGCP6, LAPTM4B, IL36R, CEP126, PTAFR, ANXA13, KCNC3, CBX8, ITPR3, PARP9, AURKA, SUDS3, POU2F1, GPR137, EPB41L5, AP5M1, PQBP1, BCAS3, LRRC34, GRB14, BMX, SERPINA1, SPOPL, COPS6,
MMAA, ATP5MF-PTCD1, ABCB11, PPP1CA, NPHP4, RGS6, LEO1, SLCO6A1, AKAP6, SAE1, AGPAT3, GTPBP4, MYO1D, COPS9, DIABLO, CFAP74, DENND1A, USP35, ROR1, NCKIPSD, ELP3, BPIFB2, MTBP, TLX3, MYL12B,
ITGA6, HSPA13, BIVM, MRPL3, WNT2B, UTP6, TARBP2, GRHL2, TSSC4, HSPB8, TAT, TRIM33, ABCC10, ARL9, RIBC1, PPP1R13B, SCN9A, NAT8, SLC25A31, RASSF2, RPP30, C3orf52, DCAF8, GEMIN7, CD80,
TMEM260, SCNN1G, KDELR2, PFDN2, MAB21L2, HLX, ACP6, RNF41, KIDINS220, PELI3, EPPIN, ACADS, NPR1, ANKRD33, RB1CC1, MYNN, WNT7A, F7, STK38L, MMP11, AGO2, TARDBP, SUOX, BICDL1, MAST4,
TASL, HS1BP3, GALNT15, MMP15, SLC22A13, RAD52, TXNIP, C12orf42, PDE4B, ABHD11, ITGA3, FMO4, SCARA5, CAPN2, PTPRT, SNX8, RDM1, DMWD, TMEM192, INSL6, NUP93, DSTN, MYOCD, ASPNAT, CASQ1,
NLRX1, GAN, AVL9, ADIPOR1, RPS6, HPS4, NFATC2IP, SLC26A5, MED31, TRIM36, GAB1, RBM4B, MAFG, STAT3, OR7C1, ARMCX5, AKR1E2, C1QTNF3, RGS19, IDH3B, NPM3, NDUFA1, COLGALT2, MVB12A, GATAD1,
RIOX2, MRPL22, STAT1, SLAMF9, TRAPPC5, FBXO3, SPINT4, PRSS56, SMIM14, CCL19, CACNB3, KIF2A, IFI16, PLEKHD1, SERINC5, RAVER1, TMEM185A, DHX9, WWP1, CPSF2, C5AR1, LPAR3, ASCC3, PPCS, CASP8AP2,
SFRP1, CCDC47, TMEM201, NELFE, ENY2, TLE6, PDSS2, ARMC7, PEX11B, DDX60, CD46, KCNE3, MAPK12, TOR4A, ELOVL4, UBXN11, VDAC3, FOXK2, CSF1, ABCC2, RABL3, CIAPIN1, ANKRD35, KDM2A, NDUFAF8,
SFRP2, ABHD8, VDR, KBTBD3, UCN3, TMEM62, PCF11, MAD1L1, AQP5, ACTC1, PDCL3, FUNDC2, LLGL2, RAN, KLHL12, ELOVL5, VIT, B3GNT8, PSMD12, ENTPD2, MOB4, NAA25, GPR171, DDR1, ZC3H8,
BTD, IFT70A, LNPK, ZNF622, SYTL4, CEP120, PAM16, FOLR2, RANBP1, GTF2B, EEFSEC, CRLF2, CCDC13, ADIPOR2, CRYAB, FKTN, BMPR1B, FAU, PLCE1, DOCK4, TTC7A, OFD1, ZNF341, ARHGDIG, SDCBP,
BTRC, FSD2, LRRC8A, PRKAG3, PRKAG1, RBMS3, TAF1B, LRRIQ4, JAK1, ABCB8, FAM124B, PAG1, NRP1, DAP3, SNRPD2, FBRS, AP1M1, P3H1, SNRPD3, SLC25A45, UBE2O, NDUFB2, LGR5, HES6, MAP4K5,
ZNF704, PPP1R7, C18orf54, FBXO42, HOXB5, OSTC, HTT, FAM180A, GNPNAT1, BABAM1, MRPS22, MRPL39, TAAR6, TADA2A, IL12RB1, ALKBH6, KLK6, EVA1A, PNP, DNM1L, COL24A1, SELENOW, MTSS1, EDEM1, MTCH2,
STIM2, DDX39A, PGAM1, WDR70, STK4, ATG2B, TMED5, ORC2, SNRNP35, IDH3G, KCTD10, ATG12, STARD10, RPP14, ADAM21, LRRC14, RTF2, NTPCR, CPSF4L, NPBWR1, OAZ2, C2CD2, HOXA2, LOX, RASGRP3,
SRD5A3, ABCA7, GTPBP8, HDHD2, CCT3, DERA, ACKR1, COL20A1, ZNF251, USP5, CLCN6, TRAPPC3L, ATP11A, TBC1D9B

Low expression (556):
TERT, CFAP95, CDK5R2, SULT1B1, DHX34, MARK3, FAM32A, LSM1, SMIM24, C11orf68, CD40, ELAPOR1, SPMIP5, ALG8, GATD1, PWWP2B, ZGPAT, KRT13, NHERF1, ZNF436, EXOC3L2, CWC27, RIN1, EGR1, LYRM2,
MYLIP, MEGF6, SELENOS, KCNC1, MYF6, CSPG4, RRH, GRK4, MPP2, KCTD13, BMP15, CD63, SEC14L2, FGG, HSD17B1, TUFT1, KIF3B, ACOT2, DCTN2, OR1L8, PDZD11, CREB3L4, IGFBP4, CD7, MAP3K21,
DENND1C, GDPGP1, MRPL33, C1RL, UPP1, B9D2, RGL2, CD151, PSMC3IP, MTG2, PAPSS2, CASTOR1, ARAF, SOWAHA, TMEM116, ZNF275, SERPINE1, CPPED1, STK26, BCAP29, MUC20, LHPP, LRRK1, CPT1B, VSIG4,
DERL1, E2F7, SRRT, CCDC169-SOHLH2, CFAP126, SLC16A11, OR14J1, CRYBG1, AZGP1, RAD51B, PTPRN2, HLA-A, EIF2AK4, IDO2, OBSCN, DYNLRB2, RSL24D1, MMADHC, RHOU, NEIL3, LYPD1, RBM34, PRSS58, EZH1, CIC,
CHDH, GGA1, COL9A2, CDK7, NFE2, ZNF496, EDARADD, ZNF287, TRIT1, NNAT, ERI2, TRIM60, STAMBP, TFEB, ZMIZ1, CD3D, MTCL1, DCAKD, HNRNPDL, LRRC2, ZGRF1, MBOAT2, IL36B, PLCL2, FKRP,
TEK, ANG, RHBDL3, TBC1D16, ZC3H18, PRKCG, ATF7IP2, RCVRN, FAM167B, BRWD3, NUP58, SYK, PRRT4, TMEM174, AGAP2, DNAJA3, HOMER2, PDLIM4, C10orf53, SRSF11, GULP1, THAP11, HEY2, BMP6, PRSS37,
PLA2G5, MINAR2, TIMMDC1, CARS1, ESCO2, HORMAD2, TIPE2, LARP4B, SP110, DTX3, ECE1, VCF1, PTPN13, SLC39A8, IKBIP, TNFRSF13C, HSBP1, KCTD12, ZNF692, APBA3, TMEM71, EIF4E, CPN1, HOXB1, COQ10B,
CD6, RFX4, SLC30A2, DGAT2, AEBP2, IP6K3, SERPINA9, CCL25, MPRIP, THEM5, B3GAT1, CTDSPL2, ZFP36, STXBP4, NEUROD2, SEC22A, NOC4L, LILRA5, FLOT1, TMEM167B, NDUFAF3, CALHM2, GFRA2, TRIM55, TDRD3,
CASZ1, ZBTB39, POGK, OAF, EXD2, GAPVD1, TMC3, ETV1, PHYHIP, BBS9, UBE2I, BLK, RAPGEF3, ZNF658, FBH1, WIPI1, MAK16, CLPSL2, TBC1D10A, POMGNT1, IQGAP3, LNX2, TMEM38B, PHF1, BTNL2,
CSN3, NPL, TPD52L3, GAS7, TSC2, TSG101, RNF25, GUF1, CHL1, RAI2, TIMM9, DNAJC17, NHLRC3, LPXN, SLC23A1, DIDO1, CXXC1, PXMP2, ACSS1, GBA2, KCNK4, LRRC32, USP2, POLR1D, FOXJ3,
TAF6L, PPL, UPB1, PTPMT1, EMILIN1, DPPA5, SATB2, SEMA3F, CBX4, ZC3H12A, SIRT7, HSF5, FYRD1, CAND2, CCDC110, KCNK5, TOP1MT, LDB2, C1orf198, RCE1, VASN, HERC6, CCDC198, LEMD2, TNFRSF17,
OSBPL10, CPOX, GRXCR1, CARD6, CES3, PLCH2, MPLKIP, ARX, PKP4, CDC42SE2, FADD, DNASE2B, DCLK1, PMM2, COA5, ATP5PD, XRCC1, TPM3, PADI6, PREX1, USP30, OR10P1, RSPH6A, FERD3L, CCNK,
AGXT2, PIK3R2, CALML5, SERPINA7, RPL22, ATXN1, POLR1G, SSH1, MCCC2, DCAF12L2, SIGLECL1, ZNF518B, U2AF2, DIRAS2, CYP4F12, GRM8, SULT2B1, KLK5, C3orf18, EMID1, PLXND1, SLC20A2, RAPGEFL1, SPEM2, DGKK,
TBPL2, NAGS, TEX12, TBR1, MAP3K9, FBXO4, LDB1, CLIP1, ACTL7A, MARCHF9, NONO, SLC2A13, ITPKC, OLFML3, TACC3, SYNE1, XPO6, KCNIP3, ST6GALNAC1, RNF169, RIMBP2, KLHL40, RFX2, ZNF467, TRMO,
TOB2, AEBP1, CCDC158, ELK4, MINDY2, TRIM44, XAB2, SLCO2B1, CEMIP, GLTPD2, SCLY, ITGB3, CELF3, ARHGDIB, TAS1R1, TRANK1, AASDH, ARMCX1, GPS2, SELPLG, JPH2, FAM133B, ID3, EEPD1, IRF2,
RPL35, NCALD, CCDC9, TMIE, ANAPC1, NXT1, STK11, CCDC12, HOATZ, CRIP3, TRAM1, ARMCX6, FMOD, ZNF711, KIT, SLFN12L, HPSE, SMAD7, MRPL24, TMEM150A, RAD21, DPF3, CLK4, MAGI2, DES,
PANK1, PCDH9, MYO5C, BROX, CTXN1, KLHDC9, APOC4, TMEM132A, CTCF, ESPNL, F11R, TMEM86A, SMYD1, C1R, ECHDC1, NLRP6, TOE1, TOR3A, KY, PCSK5, BEX4, VEGFA, CFB, ISCA1, DLG4,
DISC1, MRPL16, DNHD1, UBP1, TBCCD1, MRC1, FURIN, C8G, PAK5, WWTR1, PPP6R1, RPL27, FOXD2, LMLN, SF3B3, NINL, LACTB2, RRP1B, IRF2BPL, MCMDC2, EIF1AD, ATXN7, PDK1, GASK1B, MTARC1,
ACER3, MOB1A, SLC35G6, CPXM2, PTPRK, NLRC3, CCAR2, TMC8, LIAT1, NUSAP1, GUCD1, MATR3, MLF2, ITGBL1, DUSP5, PDZD8, RGS8, ST3GAL2, PTPN21, CCNA1, RAB40B, WDR37, C6orf47, ENPP1, FBXO43,
C8A, SLC27A5, MUC6, GTF2A1L, KBTBD4, ATP6V1C1, SDR16C5, CRELD2, MSX2, SIX2, SOBP, CDHR5, PSD3, RITA1, PER2, EGR3, SPTBN4, YPEL2, NR4A3, ISM1, OIT3, USP12, ZNF48, AK5, DVL1,
FAM161B, ZFP28, KRT82, MAD2L1BP, SLC38A11, HMGXB4, BTN2A2, RBM28, CNIH4, PHLDA1, STIM1, OR1N2, MZT1, NHEJ1, USP36, SPATA2L, CTDNEP1, CELF2, CNTROB, PARP8, TMBIM6, CENPB, RAP2B, JDP2, SAXO4,
NARF, MAPK4, C3orf62, INPP5B, SPACA1, MMP12, CASR, RBM12, MALSU1, EIF4E2, FKBP14, ODF1, KPNA6, TRAPPC14, ATN1, QTGAL, PLAT, KLHL30, ZNF334, PIK3IP1, P3H3, SDHC, SIMC1, CSRP2, CCNG1,
XCR1, BCL7A, OXSM, TMEM108, PHTF2, MDFI
